microRNA: gga-miR-1618-5p
Species: Gallus gallus
Database: miRDB v6.0
Method: targets predicted by MirTarget, scored from 50 to 100; a score above 80 is most likely real

Predicted targets, score 80 to 90 (39):
- SYNE2 (spectrin repeat containing nuclear envelope protein 2)
- FADS2 (fatty acid desaturase 2)
- SELENOO (selenoprotein O)
- PRSS23 (protease, serine 23)
- LOC421792 (uncharacterized LOC421792)
- CHD9 (chromodomain helicase DNA binding protein 9)
- PPARGC1A (PPARG coactivator 1 alpha)
- CD44 (CD44 molecule)
- GPR12 (G protein-coupled receptor 12)
- RBBP8 (RB binding protein 8, endonuclease)
- PCDH10 (protocadherin 10)
- CTH (cystathionine gamma-lyase)
- PIGZ (phosphatidylinositol glycan anchor biosynthesis class Z)
- SGF29 (SAGA complex associated factor 29)
- RP2 (RP2 activator of ARL3 GTPase)
- SLC12A2 (solute carrier family 12 member 2)
- FHOD1 (formin homology 2 domain containing 1)
- MTCH1 (mitochondrial carrier 1)
- TMEM120A (transmembrane protein 120A)
- ELAVL2 (ELAV like RNA binding protein 2)
- GATAD2A (GATA zinc finger domain containing 2A)
- BGN (biglycan)
- ANKRD13C (ankyrin repeat domain 13C)
- XRN1 (5'-3' exoribonuclease 1)
- MYLK4 (myosin light chain kinase family member 4)
- MKRN2OS (MKRN2 opposite strand)
- EPDR1 (ependymin related 1)
- PLD1 (phospholipase D1)
- PHF5A (PHD finger protein 5A)
- TXNDC15 (thioredoxin domain containing 15)
- TMCC1 (transmembrane and coiled-coil domain family 1)
- SMU1 (DNA replication regulator and spliceosomal factor)
- C6 (complement C6)
- SURF1 (SURF1, cytochrome c oxidase assembly factor)
- STAG2 (stromal antigen 2)
- NTRK2 (neurotrophic receptor tyrosine kinase 2)
- SGO1 (shugoshin 1)
- TBL1XR1 (transducin beta like 1X receptor 1)
- CHD1 (chromodomain helicase DNA binding protein 1Z)

Predicted targets, score 90 to 100 (8):
- KPNA5 (karyopherin subunit alpha 5)
- AGBL1 (ATP/GTP binding protein like 1)
- RAB11FIP2 (RAB11 family interacting protein 2)
- PRKCI (protein kinase C iota)
- GYPC (glycophorin C)
- ROCK2 (Rho associated coiled-coil containing protein kinase 2)
- IMPA2 (inositol monophosphatase 2)
- GPC5 (glypican 5)

Transcript models since retired from RefSeq, score 80 or more (28):
XM_015278701 XM_015278479 XM_015273531 XM_015278478 XM_004938492 XM_015300041 XM_015278623 XM_015296351 XM_004938485 XM_015273506 XM_015285697 XM_015278480 XM_015277974 XM_015291712 XM_015278482 XM_004938484 XM_015284942 XM_004938487 XM_420237 XM_418978 XM_015292386 XM_015278481 XM_416886 XM_015284606 XM_015287887
XM_015278483 XM_015292379 XM_004938491
